Organism: Homo sapiens
Source: Enrichr library Rare Diseases AutoRIF Gene Lists
Set type: genes associated with a disease
Resource: https://amp.pharm.mssm.edu/geneshot/

Genes (101):
- CD59 (CD59 molecule (CD59 blood group))
- CXCR5 (C-X-C motif chemokine receptor 5)
- PRKN (parkin RBR E3 ubiquitin protein ligase)
- HLA-DRB1 (major histocompatibility complex, class II, DR beta 1)
- KIT (KIT proto-oncogene, receptor tyrosine kinase)
- BCR (BCR activator of RhoGEF and GTPase)
- MARCO (macrophage receptor with collagenous structure)
- CD40 (CD40 molecule)
- LRP4 (LDL receptor related protein 4)
- ITCH (itchy E3 ubiquitin protein ligase)
- SSB (small RNA binding exonuclease protection factor La)
- AQP2 (aquaporin 2)
- CXCL12 (C-X-C motif chemokine ligand 12)
- TPMT (thiopurine S-methyltransferase)
- IL21 (interleukin 21)
- TNF (tumor necrosis factor)
- C6 (complement C6)
- CCL2 (C-C motif chemokine ligand 2)
- CXCL8 (C-X-C motif chemokine ligand 8)
- MOG (myelin oligodendrocyte glycoprotein)
- VIP (vasoactive intestinal peptide)
- MAK (male germ cell associated kinase)
- DMD (dystrophin)
- GAN (gigaxonin)
- PML (PML nuclear body scaffold)
- CRP (C-reactive protein)
- DPYSL5 (dihydropyrimidinase like 5)
- NMS (neuromedin S)
- CD14 (CD14 molecule)
- ACR (acrosin)
- CD19 (CD19 molecule)
- ANG (angiogenin)
- IL17C (interleukin 17C)
- BAD (BCL2 associated agonist of cell death)
- TAX1BP1 (Tax1 binding protein 1)
- MOK (MOK protein kinase)
- CD1D (CD1d molecule)
- POLE (DNA polymerase epsilon, catalytic subunit)
- REN (renin)
- MUSK (muscle associated receptor tyrosine kinase)
- ITGA4 (integrin subunit alpha 4)
- GFAP (glial fibrillary acidic protein)
- CXCR3 (C-X-C motif chemokine receptor 3)
- TG (thyroglobulin)
- AIF1 (allograft inflammatory factor 1)
- CCR3 (C-C motif chemokine receptor 3)
- HMGB1 (high mobility group box 1)
- UBC (ubiquitin C)
- CIC (capicua transcriptional repressor)
- CD163 (CD163 molecule)
- S100B (S100 calcium binding protein B)
- SERPING1 (serpin family G member 1)
- HLA-DQA1 (major histocompatibility complex, class II, DQ alpha 1)
- CBLIF (cobalamin binding intrinsic factor)
- HLA-DQB1 (major histocompatibility complex, class II, DQ beta 1)
- KCNJ10 (potassium inwardly rectifying channel subfamily J member 10)
- CD4 (CD4 molecule)
- CD24 (CD24 molecule)
- SRI (sorcin)
- CXCL10 (C-X-C motif chemokine ligand 10)
- PTS (6-pyruvoyltetrahydropterin synthase)
- MSC (musculin)
- IL21R (interleukin 21 receptor)
- C5 (complement C5)
- CD27 (CD27 molecule)
- C9 (complement C9)
- TPO (thyroid peroxidase)
- MME (membrane metalloendopeptidase)
- RHO (rhodopsin)
- C2 (complement C2)
- IL6 (interleukin 6)
- POR (cytochrome p450 oxidoreductase)
- HCRT (hypocretin neuropeptide precursor)
- C3 (complement C3)
- IK (IK cytokine)
- C7 (complement C7)
- CASP3 (caspase 3)
- LGI1 (leucine rich glioma inactivated 1)
- TNFSF13B (TNF superfamily member 13b)
- AQP9 (aquaporin 9)
- POMC (proopiomelanocortin)
- AQP4 (aquaporin 4)
- CD68 (CD68 molecule)
- ATM (ATM serine/threonine kinase)
- CD38 (CD38 molecule)
- AQP5 (aquaporin 5)
- MBP (myelin basic protein)
- ICAM1 (intercellular adhesion molecule 1)
- CCL11 (C-C motif chemokine ligand 11)
- AQP1 (aquaporin 1 (Colton blood group))
- CD55 (CD55 molecule (Cromer blood group))
- CD46 (CD46 molecule)
- C4A (complement C4A (Chido/Rodgers blood group))
- SLC1A2 (solute carrier family 1 member 2)
- CD52 (CD52 molecule)
- CHIA (chitinase acidic)
- CCR4 (C-C motif chemokine receptor 4)
- HLA-DPB1 (major histocompatibility complex, class II, DP beta 1)
- IL10 (interleukin 10)
- CXCL13 (C-X-C motif chemokine ligand 13)
- CD28 (CD28 molecule)

Gene list: Devic disease
